Set: regulation of mitotic cell cycle phase transition (GO:1901990)
Species: Caenorhabditis elegans
Database: WormEnrichr library Coexpression Predicted GO Biological Process 2018
Set type: genes predicted for the term from their co-expression with genes already linked to it

Genes (197):
act-2, algn-8, ama-1, ani-1, apc-17, apx-1, arid-1, athp-2, atm-1, C01F1.6, ccr-4, cdc-25.1, cdc-48.1, cdk-2, cdt-2, ced-3, cept-2, cgh-1, chin-1, chl-1, cmtr-1, cpb-3, cpg-1, crml-1, cul-3,
cye-1, cyh-1, cyk-4, depd-5, dhhc-8, dna-2, dog-1, dpy-28, drp-1, ect-2, eel-1, efa-6, egg-4, elli-1, emb-5, ergo-1, exos-4.2, F25G6.9, F26F2.7, fcho-1, gex-3, gla-3, gld-1, gld-3, gld-4,
glp-1, gpa-16, hat-1, hcp-1, hcp-4, him-1, hira-1, hmg-12, hmp-2, hrde-1, hsr-9, icp-1, ifet-1, ima-2, imb-2, imb-3, ints-1, isw-1, K12D12.5, kin-4, klp-19, lem-2, lem-4, let-711, let-765,
lex-1, lin-13, lin-36, mcd-1, mcm-4, mcm-7, mdt-17, meg-1, meg-2, meg-4, mel-28, mes-1, mes-4, mex-1, mex-5, mre-11, mrp-4, mrp-7, msh-6, mut-7, mys-2, nasp-2, nmy-2, nos-1, nos-3,
npp-10, npp-11, npp-14, npp-15, npp-21, npp-3, npp-5, npp-6, npp-7, npp-8, npp-9, ntl-2.2, ntl-3, orc-1, par-3, par-4, pfs-2, pgap-1, phf-10, pig-1, plk-1, pold-1, pole-1, polh-1, prg-1,
prp-8, psme-4, puf-3, puf-5, puf-8, pup-2, rae-1, rcor-1, rga-3, rga-4, rha-1, rict-1, rme-2, rnp-8, rnr-1, rod-1, rpn-1, rpn-2, rpn-5, rsa-2, samp-1, scc-1, scc-2, scc-3, sep-1,
set-9, sinh-1, smc-4, smgl-2, snf-6, snrp-200, spd-1, spr-5, spt-16, sqv-5, such-1, sun-1, sup-17, sur-2, T16G12.6, taf-2, taf-6.2, tbc-2, tbc-20, tbcd-1, tdpt-1, thoc-1, tim-1, tlk-1, top-2,
top-3B, tpxl-1, uba-1, uba-2, ubr-5, ufd-3, ulp-2, unc-71, usip-1, usp28, vbh-1, wago-4, wee-1.3, wve-1, xpd-1, xpf-1, xpo-1, Y57A10A.31, ZK524.4, zwl-1, zyg-12, zyg-9
